Disease: familial cold autoinflammatory syndrome 2
Species: Xenopus tropicalis
Database: Alliance of Genome Resources disease annotations
Description: A familial cold autoinflammatory syndrome characterized by autosomal dominant inheritance that has material basis in heterozygous mutation in the NLRP12 gene on chromosome 19q13.
Identifier: DOID:0090063
Synonyms: FCAS2; NLRP12-associated hereditary periodic fever syndrome; NLRP12-related condition
Parent terms: is a autosomal dominant disease; is a familial cold autoinflammatory syndrome
Evidence codes: IEA electronic annotation

Associated genes (3):
- LOC100491706 (NACHT, LRR and PYD domains-containing protein 14): implicated via orthology, IEA based on NLRP12 (Hsa)
- LOC108644478 (NACHT, LRR and PYD domains-containing protein 14): implicated via orthology, IEA based on NLRP12 (Hsa)
- nlrp12 (NACHT, LRR and PYD domains-containing protein 12): implicated via orthology, IEA based on NLRP12 (Hsa)
